GO term: dipeptide transmembrane transporter activity
Species: Dictyostelium discoideum
Database: Gene Ontology annotations
Description: Enables the transfer of a dipeptide from one side of a membrane to the other. A dipeptide is a combination of two amino acids linked together by a peptide (-CO-NH-) bond.
Identifier: GO:0071916
Parent terms: is a oligopeptide transmembrane transporter activity
Aspect: molecular function
Evidence codes: IBA biological aspect of ancestor

Genes annotated directly (3):
- DDB_G0267874 (hypothetical protein): enables, IBA
- DDB_G0272468 (hypothetical protein): enables, IBA
- DDB_G0272550 (hypothetical protein): enables, IBA
